phosphatidic acid transfer activity
Caenorhabditis elegans, Gene Ontology annotations

Removes a phosphatidic acid from a membrane or a monolayer lipid particle, transports it through the aqueous phase while protected in a hydrophobic pocket, and brings it to an acceptor membrane or lipid particle. Phosphatidic acid refers to a glycophospholipids with, in general, a saturated fatty acid bonded to carbon-1, an unsaturated fatty acid bonded to carbon-2, and a phosphate group bonded to carbon-3.

Identifier: GO:1990050
Synonyms: intermembrane PA transfer activity; phosphatidic acid carrier activity
Parent terms: is a phospholipid transfer activity
Aspect: molecular function
Evidence codes: IBA biological aspect of ancestor

Genes annotated directly (2):
- prel-1 (PRELI/MSF1 domain-containing protein): enables, IBA
- prel-3 (PRELI/MSF1 domain-containing protein): enables, IBA
